Organism: Homo sapiens
Source: miEAA, miRBase Seed family mature

microRNAs (1):
hsa-miR-532-5p

microRNA set: AUGCCUU
